Organism: Caenorhabditis elegans
Source: Gene Ontology annotations
Aspect: biological process
Evidence codes: IMP mutant phenotype

Genes annotated directly (1):
- hid-1 (Protein HID1): involved in, IMP PMID:21250940

Further genes annotated to more specific terms (2):
asna-1, pag-3

GO term: regulation of peptide secretion
Any process that modulates the frequency, rate, or extent of peptide secretion.
Identifier: GO:0002791
Parent terms: is a regulation of secretion; is a regulation of peptide transport
Regulates: regulates peptide secretion
Child terms with annotated genes: negative regulation of peptide secretion (1); positive regulation of peptide secretion (1); regulation of peptide hormone secretion (2)
